Organism: Xenopus laevis
Source: Gene Ontology annotations
Aspect: biological process
Evidence codes: IMP mutant phenotype

Genes annotated directly (3):
- pou5f3.2.L (POU class 5 homeobox 3, gene 2 L homeolog): acts upstream of or within, IMP PMID:16860542
- foxi1.L (forkhead box I1 L homeolog): acts upstream of or within, IMP PMID:17229765
- pou5f3.3.L (POU class 5 homeobox 3, gene 3 L homeolog): acts upstream of or within, IMP PMID:16860542

Further genes annotated to more specific terms (13):
- nckap1.L (NCK-associated protein 1 L homeolog)
- sdc4.S (syndecan 4 S homeolog)
- rfx2.S (regulatory factor X2 S homeolog)
- dvl2.L (dishevelled segment polarity protein 2 L homeolog)
- gipc1.L (GIPC PDZ domain containing family member 1 L homeolog)
- phactr4.S (phosphatase and actin regulator 4 S homeolog)
- lrp2.L (LDL receptor related protein 2 L homeolog)
- vangl2.L (VANGL planar cell polarity protein 2 L homeolog)
- adam11.L (ADAM metallopeptidase domain 11 L homeolog)
- sdc4.L (syndecan 4 L homeolog)
- clk1.L (CDC like kinase 1 L homeolog)
- otx2.S (orthodenticle homeobox 2 S homeolog)
- phactr4.L (phosphatase and actin regulator 4 L homeolog)

GO term: neural tube formation
The formation of a tube from the flat layer of ectodermal cells known as the neural plate. This will give rise to the central nervous system.
Identifier: GO:0001841
Synonyms: neural tube morphogenesis; neurulation
Parent terms: is a embryonic epithelial tube formation; part of neural tube development
Child terms with annotated genes: primary neural tube formation (13)
